iModulon: AgrA iModulon
Species: Staphylococcus aureus USA300
Database: iModulonDB, dataset staph_precise165
Regulator: AgrA
Function: Virulence
Category: regulatory
Overlap with the known regulon: precision 71%, recall 100%
Method: independent component analysis of an RNA expression compendium
Expression variance explained: 0.93%

Member genes:
- USA300HOU_RS05895: hemolytic protein
- USA300HOU_RS05900: hemolytic protein
- USA300HOU_RS10955: delta-hemolysin
- agrB (USA300HOU_RS10960): accessory gene regulator AgrB [Signal transduction mechanisms]
- USA300HOU_RS10965: hypothetical protein
- comD (USA300HOU_RS10970): ATP-binding protein [Signal transduction mechanisms]
- agrA (USA300HOU_RS10975): DNA-binding response regulator [Signal transduction mechanisms]
